hsa-miR-4479
Homo sapiens, Harmonizome dataset TargetScan Predicted Nonconserved microRNA Targets

Link: http://www.targetscan.org/cgi-bin/targetscan/vert_70/targetscan.cgi?mirg=hsa-miR-4479
Set type: microRNA
Association: target gene-microRNA associations predicted using nonconserved miRNA seed sequences
Measurement: association by computational motif search

Genes (50):
LRRC24 RRP1 BID DCAF5 CACNA1A PRKX LTBP4 NEURL4 CEBPG MSC TSPYL2 MMP15 HOXA3 LY9 WWC3 H1-10 PRRC2B GAS6 PICK1 GLTPD2 DNAJB2 SCN1B SLC12A5 PNMA8B H2BC21
WIPF3 MARVELD1 FLT4 C10orf55 FAM53B GATA5 GPR132 CALHM3 SLC22A3 B4GALT5 IGDCC4 TOP6BL CALR OLIG3 CREBBP STX16 HOXB13 HS6ST1 SLC60A1 CLN8 CCNP RNF40 PCGF3 PSMG4 EGR4
